NAIF1 (nuclear apoptosis inducing factor 1)
Homo sapiens, ChEA3, GTEx co-expression library

Content: the 300 genes whose expression follows the factor's most closely across GTEx samples

Co-expressed genes (300):
CLP1, TTI2, MTX1, PPP4C, FADD, GCC1, MED18, B9D2, TACC3, SWSAP1, COP1, AP5B1, FRAT1, ICAM3, ARID3A, CPPED1, ZNF746, TAF12, TOP3A, TBCC, ZNF18, CYB5R4, FRAT2, SOWAHD, ZBTB3,
DUS2, ZNF490, TREML2, GRK6, CKLF, LINC00528, ARL11, TSEN34, VMA12, ISY1, C16orf54, QTGAL, IL10RB, S1PR4, NCF1C, MYD88, MOB3A, DOK3, ZSWIM3, MED11, RGS19, NMI, TRIM21, NCF1B, MSRB1,
CWF19L1, RASGRP4, PFKFB4, CARD8-AS1, NME6, TIPE2, SHKBP1, PIK3CG, PEAK3, TMEM60, LILRA2, SELPLG, GEMIN7, ST20, ARHGDIB, RAB8A, PIK3CD-AS1, CIDEB, GPSM3, STK16, ZNF319, NCF1, C19orf38, SUPT4H1, SNX20,
FBXL20, ZDHHC18, LAT2, WRAP53, XKR8, POLR1H, FUT7, WAS, RAC2, VAV1, NRBF2, NLRP12, MXD3, GLT1D1, NCF4, TLR9, GMIP, DHRS13, TNFRSF10C, PTAFR, RHOG, CSTF1, IGFLR1, CFP, TFIP11,
C3orf86P, NFE2, SLC22A4, NCF2, SLC9A8, APBB1IP, BIN2, HAUS8, ABT1, PPCDC, HCK, BACC1, CHIC2, FGD3, IGSF6, PHF23, CDA, PYCARD, RAMAC, SPI1, GPR141, XPO6, SPATA1, MYO1F, FPR1,
SIRPB2, GMEB1, VIM-AS1, DNTTIP1, NSUN5, NFAM1, USB1, CD53, CHTF8, GPANK1, TLR6, SCNM1, BIN3, PPP1R3D, ARHGAP30, ZNF200, MTF1, ZNF341, TRIM25, SIGLEC9, SNX11, LILRB3, LRRC25, SIGLEC5, ZNF557,
ZNF101, ZMAT5, CORO1A, C5AR2, DOK1, ZNF230, C3orf62, NME8, TIRAP, AGTRAP, TLR1, NLRC4, NCF4-AS1, BLOC1S3, SDF2, MAD2L1BP, H3-3A, ATG7, SLC16A3, TRMO, CTDP1, PELATON, USP10, RIN3, GPR132,
TOR2A, LPAR2, CEACAM4, SIRPB1, SIGLEC7, IL17RA, EVI2B, BRMS1, CLEC4A, ADGRE2, PSTPIP1, STXBP2, PYGL, YIPF1, GAPT, CXCR1, TBXAS1, C14orf93, APOBEC3A, NFE4, CNEP1R1, TASL, ADAM8, AQP9, DPEP2,
SRPK1, LILRA1, SENCR, APOBR, LINC01270, B3GALT4, CRLF3, TYROBP, RPS6KA1, ST3GAL2, ARHGAP9, CCDC97, VSIR, GPATCH3, NOP10, IFITM2, SECTM1, REM2, JAML, CXCR2, PIK3CD, RARA-AS1, HCLS1, FGR, TLR8,
HCG27, TALDO1, CYTH4, MAK, HPSE, LINC02285, P2RY13, FBXO6, MPPE1, MSL3, LCP1, WRAP73, PIRAT1, SDHAF2, CCDC71, HRH2, CEACAM21, VIPAS39, CSF2RA, LAPTM5, LILRA6, C6orf47, CD300LF, FPR2, GMFG,
RGL4, ARSG, OSCAR, RNF149, BATF, FERMT3, SP110, CSF3R, MEFV, ZNF586, PIGB, S100Z, TMEM102, SLC31A2, TPK1, PTPN6, SLC12A9, COTL1, VASP, CLEC4E, ZNF787, DUSP18, ZC3H10, FCGR2A, ALPL,
HPS6, TMPPE, TREML3P, CYREN, FCGR1BP, CYBC1, FFAR2, GPR65, SIGLEC14, LINC00877, CDC123, SASH3, PLBD1, SNIP1, SELL, LYN, CEACAM3, B3GNT8, NADK, DDX28, LSM12, IMPDH1, DEF6, RAB43, H2BC4
